Organism: Homo sapiens
Source: ChEA3 tissue library, skin
Content: genes co-expressed with the factor in samples of this tissue

Co-expressed genes (300):
RP11-622A1.1, PDC, RP11-265B8.5, ANKFY1, KARS1P1, RPS24P12, RPS23P6, RP11-737O24.3, ZNF12, FOXD4L1, HTR7P1, ZNF552, CCNE1, PIK3C2A, ZNF792, ANKS6, RP11-252P18.1, CTC-571O20.1, PHF3, PAIP1, RP11-403I13.4, LRRC37A16P, MRPL35P3, RP11-37J13.1, SENP6,
BRD7, HMGN1P26, RP1-253B10.1, SF3B1, DDX6, GABRA6, PUM3, TRAPPC8, SRPK2, CRYBG3, RP11-19G24.2, PCM1, CLASP2, LRRC58, AUH, RANBP2, MYO9A, PTAR1, B4GALT6, ATR, ECPAS, NSD1, ARIH1, ICE1, CTD-2545M3.6,
SCAF8, UBR5, RFC1, SARM1, CAND1, CEP192, USP24, BLTP1, EBNA1BP2, SPAG9, LRPPRC, LRBA, DMXL1, PHIP, CHD8, MGA, ZNF460, AC138645.2, RIF1, ASS1P5, AGFG1, SMCHD1, MDN1, CEP350, CNOT1,
KLHL36, RP3-352A20.1, KRIT1, PBRM1, U2SURP, SETD2, FAN1, PDS5A, SETX, PCNX1, RNF169, PIKFYVE, RLIM, JMJD1C, UTRN, API5, RP11-255H23.5, NBAS, SNRPBP1, DENND4C, MTREX, NDUFS1, NUFIP2, METTL21AP1, LTN1,
GTF2I, B3GALNT2, TPR, NLK, KTN1, ZKSCAN2, CTD-2349B8.1, EIF4ENIF1, HECTD1, DHX15, AHNAK, ZNF398, TAOK1, HERC1, TASOR2, CRYBA4, RLF, ZFYVE9, CLTC, CAPRIN1, EIF4B, SETDB1, STAG1, AQR, MRPS30,
PIK3R1, USP9X, NHSL2, POLR1E, PRKCE, RGL4, ASCC3, RALGAPA1, TTC4, QSER1, BRWD1, SECISBP2L, AGTPBP1, ZNF84, XPO4, SLC7A5P1, ZNF43, TNPO1, RALGAPB, EXOC4, DOP1A, PLCG2, FGD4, SPG11, CEBPZ,
RBM12, ZNF721, CASP3P1, RP11-386I23.1, ZDHHC20, ARHGAP5, TGS1, ANKRD50, RAPGEF5, KRT18P25, BIRC6, AHCTF1, ZNF780B, DYNC1LI1, ATP8A1, KIDINS220, HSPA4, RIC1, VIRMA, RP11-1148O4.1, DIS3, AC004022.8, ANKRD17, ARFGEF2, MACF1,
CIBAR1, BCLAF1, RBMX2P3, MON2, TRIP12, MIB1, EPC2, ITPR2, RP11-508N12.3, ASH1L, THUMPD3, PRKDC, USP34, HEATR1, LLNLR-285B5.1, DIAPH2, NUDCD1, ERCC6L2, XPO1, ARHGAP42, RIC8B, SP3, LIG3, PTPRG, SYNE2,
VWA8, BNIP3P24, ZBTB37, H1-3, RP11-404P21.9, VPS13A, UBXN7, CCDC88A, WDR7, PRP4K, BTAF1, TOP2B, ARHGEF12, FRYL, PRRC2C, NUP205, DHX9, PHF14, OSBPL9, SOAT1, NR2C2, MIOS, RP11-627K11.3, WDFY3, AFG3L2,
PPP1R9A, ANKHD1, FMNL2, WDR45BP1, PTGES3L-AARSD1, RP11-536C10.1, LNPEP, NRIP1, ZBTB44, CADPS2, MSH2, EPB41, TBC1D23, ATM, URI1, ZNF726, ANK2, THAP12, ZBED6, VPS13D, MYCBP2, SPTAN1, RELL1, XRCC5, WDR33,
NFE2L3, ACTN4P2, UTP20, MATR3, TOPBP1, IPO7, RBL2, ACACA, ZNF551, SMG1P2, PSPC1, TWF1, ANAPC1, CCDC50, TAS2R30, SMG1P3, NUP98, MAP1LC3BP1, BTBD3, DOCK1, ADGRB3, PICALM, AC022819.1, PTPRJ, FRG2HP,
NR3C2, MTOR, SPATA13, KLHL11, AHR, HUWE1, GIGYF2, DYNC1H1, ZNF782, CNTF, DDX17, LGR4, CELF1, EIF2AK3, ZNF462, DDB1, BLTP2, SLC2A3P2, DICER1, GLRX5, CHML, ACAP2, KDM3A, AKAP11, OR7E12P

Transcription factor: ZNF510 (zinc finger protein 510)
